Organism: Danio rerio
Source: Gene Ontology annotations
Aspect: biological process
Evidence codes: IBA biological aspect of ancestor

Genes annotated directly (2):
- agfg1a (ArfGAP with FG repeats 1a): involved in, IBA
- agfg1b (ArfGAP with FG repeats 1b): involved in, IBA

Further genes annotated to more specific terms (2):
rnf8, piwil1

GO term: spermatid nucleus differentiation
The specialization of the spermatid nucleus during the development of a spermatid into a mature male gamete competent for fertilization.
Identifier: GO:0007289
Synonyms: spermatid nuclear differentiation
Parent terms: is a nucleus organization; part of spermatid development
Child terms with annotated genes: sperm DNA condensation (2)
